# MYOD1 (myogenic differentiation 1) (part 5 of 9)

Organism: Homo sapiens
Source: GTRD 20.06
Method: at least one ChIP-seq meta-cluster of the factor in the promoter, -1000 to +100 bp from the transcription start site

Bound genes, continued:
ENSG00000276685, ENSG00000276722, ENSG00000276771, ENSG00000276784, ENSG00000276805, ENSG00000276859, ENSG00000276949, ENSG00000276958, ENSG00000276960, ENSG00000276991, ENSG00000277013, ENSG00000277041, ENSG00000277056, ENSG00000277072, ENSG00000277108, ENSG00000277119, ENSG00000277142, ENSG00000277188, ENSG00000277269, ENSG00000277324, ENSG00000277422, ENSG00000277427, ENSG00000277444, ENSG00000277460, ENSG00000277466,
ENSG00000277496, ENSG00000277502, ENSG00000277511, ENSG00000277524, ENSG00000277527, ENSG00000277542, ENSG00000277544, ENSG00000277583, ENSG00000277599, ENSG00000277602, ENSG00000277653, ENSG00000277670, ENSG00000277694, ENSG00000277718, ENSG00000277732, ENSG00000277757, ENSG00000277809, ENSG00000277830, ENSG00000277852, ENSG00000277859, ENSG00000277922, ENSG00000277948, ENSG00000277966, ENSG00000277968, ENSG00000277971,
ENSG00000277981, ENSG00000277986, ENSG00000277994, ENSG00000278004, ENSG00000278013, ENSG00000278020, ENSG00000278039, ENSG00000278041, ENSG00000278050, ENSG00000278144, ENSG00000278180, ENSG00000278200, ENSG00000278236, ENSG00000278237, ENSG00000278275, ENSG00000278324, ENSG00000278334, ENSG00000278382, ENSG00000278388, ENSG00000278400, ENSG00000278404, ENSG00000278480, ENSG00000278482, ENSG00000278513, ENSG00000278621,
ENSG00000278647, ENSG00000278708, ENSG00000278773, ENSG00000278863, ENSG00000278866, ENSG00000278886, ENSG00000278891, ENSG00000278893, ENSG00000278896, ENSG00000278905, ENSG00000278918, ENSG00000278922, ENSG00000278928, ENSG00000278934, ENSG00000278952, ENSG00000278964, ENSG00000278966, ENSG00000278969, ENSG00000278982, ENSG00000278983, ENSG00000278986, ENSG00000278993, ENSG00000278999, ENSG00000279015, ENSG00000279024,
ENSG00000279032, ENSG00000279035, ENSG00000279048, ENSG00000279063, ENSG00000279067, ENSG00000279069, ENSG00000279071, ENSG00000279075, ENSG00000279086, ENSG00000279087, ENSG00000279093, ENSG00000279095, ENSG00000279103, ENSG00000279114, ENSG00000279121, ENSG00000279125, ENSG00000279127, ENSG00000279140, ENSG00000279161, ENSG00000279164, ENSG00000279166, ENSG00000279171, ENSG00000279176, ENSG00000279183, ENSG00000279196,
ENSG00000279198, ENSG00000279212, ENSG00000279227, ENSG00000279243, ENSG00000279255, ENSG00000279257, ENSG00000279259, ENSG00000279273, ENSG00000279276, ENSG00000279281, ENSG00000279282, ENSG00000279283, ENSG00000279296, ENSG00000279306, ENSG00000279311, ENSG00000279322, ENSG00000279326, ENSG00000279329, ENSG00000279333, ENSG00000279339, ENSG00000279340, ENSG00000279348, ENSG00000279362, ENSG00000279369, ENSG00000279378,
ENSG00000279384, ENSG00000279393, ENSG00000279394, ENSG00000279397, ENSG00000279404, ENSG00000279405, ENSG00000279407, ENSG00000279409, ENSG00000279410, ENSG00000279411, ENSG00000279412, ENSG00000279422, ENSG00000279423, ENSG00000279430, ENSG00000279433, ENSG00000279446, ENSG00000279448, ENSG00000279450, ENSG00000279455, ENSG00000279459, ENSG00000279472, ENSG00000279476, ENSG00000279484, ENSG00000279491, ENSG00000279504,
ENSG00000279511, ENSG00000279520, ENSG00000279526, ENSG00000279530, ENSG00000279536, ENSG00000279539, ENSG00000279542, ENSG00000279551, ENSG00000279554, ENSG00000279584, ENSG00000279588, ENSG00000279601, ENSG00000279602, ENSG00000279605, ENSG00000279609, ENSG00000279613, ENSG00000279617, ENSG00000279619, ENSG00000279625, ENSG00000279631, ENSG00000279641, ENSG00000279650, ENSG00000279655, ENSG00000279660, ENSG00000279673,
ENSG00000279686, ENSG00000279689, ENSG00000279691, ENSG00000279708, ENSG00000279711, ENSG00000279716, ENSG00000279732, ENSG00000279739, ENSG00000279742, ENSG00000279748, ENSG00000279752, ENSG00000279753, ENSG00000279766, ENSG00000279781, ENSG00000279790, ENSG00000279791, ENSG00000279799, ENSG00000279803, ENSG00000279809, ENSG00000279814, ENSG00000279815, ENSG00000279821, ENSG00000279827, ENSG00000279834, ENSG00000279840,
ENSG00000279841, ENSG00000279842, ENSG00000279845, ENSG00000279859, ENSG00000279865, ENSG00000279876, ENSG00000279877, ENSG00000279879, ENSG00000279886, ENSG00000279901, ENSG00000279908, ENSG00000279909, ENSG00000279913, ENSG00000279925, ENSG00000279939, ENSG00000279946, ENSG00000279956, ENSG00000279957, ENSG00000279971, ENSG00000279983, ENSG00000279988, ENSG00000279992, ENSG00000280040, ENSG00000280044, ENSG00000280046,
ENSG00000280050, ENSG00000280053, ENSG00000280054, ENSG00000280083, ENSG00000280104, ENSG00000280110, ENSG00000280121, ENSG00000280122, ENSG00000280124, ENSG00000280129, ENSG00000280132, ENSG00000280139, ENSG00000280148, ENSG00000280154, ENSG00000280155, ENSG00000280156, ENSG00000280160, ENSG00000280161, ENSG00000280166, ENSG00000280168, ENSG00000280171, ENSG00000280177, ENSG00000280186, ENSG00000280187, ENSG00000280194,
ENSG00000280211, ENSG00000280212, ENSG00000280215, ENSG00000280217, ENSG00000280223, ENSG00000280233, ENSG00000280247, ENSG00000280254, ENSG00000280262, ENSG00000280264, ENSG00000280288, ENSG00000280302, ENSG00000280304, ENSG00000280310, ENSG00000280311, ENSG00000280321, ENSG00000280331, ENSG00000280332, ENSG00000280333, ENSG00000280351, ENSG00000280357, ENSG00000280363, ENSG00000280367, ENSG00000280400, ENSG00000280403,
ENSG00000280426, ENSG00000280431, ENSG00000280440, ENSG00000280446, ENSG00000280530, ENSG00000280537, ENSG00000280560, ENSG00000280571, ENSG00000280575, ENSG00000280603, ENSG00000280607, ENSG00000280671, ENSG00000280717, ENSG00000280734, ENSG00000280744, ENSG00000280755, ENSG00000280778, ENSG00000280852, ENSG00000280890, ENSG00000280893, ENSG00000280916, ENSG00000280987, ENSG00000280991, ENSG00000281010, ENSG00000281039,
ENSG00000281126, ENSG00000281311, ENSG00000281348, ENSG00000281472, ENSG00000281501, ENSG00000281613, ENSG00000281620, ENSG00000281635, ENSG00000281641, ENSG00000281655, ENSG00000281656, ENSG00000281657, ENSG00000281721, ENSG00000281760, ENSG00000281808, ENSG00000281873, ENSG00000281937, ENSG00000281938, ENSG00000281941, ENSG00000281969, ENSG00000282024, ENSG00000282199, ENSG00000282206, ENSG00000282222, ENSG00000282278,
ENSG00000282381, ENSG00000282413, ENSG00000282501, ENSG00000282527, ENSG00000282682, ENSG00000282697, ENSG00000282718, ENSG00000282728, ENSG00000282827, ENSG00000282836, ENSG00000282840, ENSG00000282842, ENSG00000282870, ENSG00000282897, ENSG00000282907, ENSG00000282912, ENSG00000282943, ENSG00000282988, ENSG00000282995, ENSG00000282996, ENSG00000283010, ENSG00000283084, ENSG00000283101, ENSG00000283108, ENSG00000283138,
ENSG00000283141, ENSG00000283142, ENSG00000283143, ENSG00000283151, ENSG00000283155, ENSG00000283156, ENSG00000283162, ENSG00000283189, ENSG00000283196, ENSG00000283198, ENSG00000283201, ENSG00000283202, ENSG00000283208, ENSG00000283221, ENSG00000283224, ENSG00000283233, ENSG00000283234, ENSG00000283245, ENSG00000283251, ENSG00000283299, ENSG00000283321, ENSG00000283332, ENSG00000283352, ENSG00000283382, ENSG00000283402,
ENSG00000283411, ENSG00000283430, ENSG00000283445, ENSG00000283485, ENSG00000283515, ENSG00000283528, ENSG00000283529, ENSG00000283533, ENSG00000283549, ENSG00000283563, ENSG00000283577, ENSG00000283580, ENSG00000283587, ENSG00000283590, ENSG00000283618, ENSG00000283619, ENSG00000283635, ENSG00000283657, ENSG00000283659, ENSG00000283663, ENSG00000283686, ENTPD1, ENTPD1-AS1, ENTPD2, ENTPD3,
ENTPD3-AS1, ENTPD4, ENTPD5, ENTPD6, ENTPD7, ENTPD8, ENTR1, ENTREP2, ENTREP3, ENY2, EOGT, EOLA1, EOLA1-DT, EOLA2, EOLA2-DT, EOMES, EP300, EP300-AS1, EP400, EP400P1, EPAS1, EPB41, EPB41L1, EPB41L2, EPB41L3,
EPB41L4A, EPB41L4B, EPB41L5, EPC1, EPC1-AS1, EPC2, EPCAM, EPCIP, EPCIP-AS1, EPDR1, EPG5, EPHA1, EPHA1-AS1, EPHA2, EPHA3, EPHA4, EPHA5, EPHA5-AS1, EPHA6, EPHA7, EPHB1, EPHB2, EPHB3, EPHB4, EPHB6,
EPHX1, EPHX2, EPIC1, EPIST, EPM2A, EPM2A-DT, EPM2AIP1, EPN1, EPN2, EPN2-AS1, EPN3, EPO, EPOR, EPPK1, EPRS1, EPS15, EPS15-AS1, EPS15L1, EPS8, EPS8L1, EPS8L2, EPS8L3, EPSTI1, EPX, ERAL1,
ERAP1, ERBB2, ERBB3, ERBB4, ERBIN, ERC1, ERC2, ERCC1, ERCC2, ERCC3, ERCC4, ERCC5, ERCC6, ERCC6L2, ERCC6L2-AS1, ERCC8, EREG, ERF, ERFE, ERG28, ERGIC1, ERGIC2, ERGIC3, ERH, ERI1,
ERI2, ERI3, ERICH1, ERICH3, ERICH5, ERICH6, ERICH6-AS1, ERICH6B, ERLEC1, ERLIN1, ERLIN2, ERMAP, ERMARD, ERMN, ERMP1, ERN1, ERN2, ERO1B, ERP29, ERP44, ERRFI1, ERV3-1, ERVK3-1, ERVMER34-1, ESAM,
ESAM-AS1, ESCO1, ESCO2, ESD, ESF1, ESM1, ESPL1, ESPN, ESPNL, ESR2, ESRP2, ESRRA, ESRRB, ESRRG, ESS2, ESYT1, ESYT2, ESYT3, ETAA1, ETF1, ETFA, ETFB, ETFBKMT, ETFDH, ETFRF1,
ETHE1, ETNK1, ETNK1-DT, ETNK2, ETNPPL, ETS1, ETS2, ETV1, ETV2, ETV3, ETV4, ETV5, ETV6, ETV7, EVA1A, EVA1B, EVA1C, EVA1CP1, EVC, EVC2, EVI2A, EVI5, EVI5L, EVL, EWSAT1,
EWSR1, EXD1, EXD2, EXD3, EXO1, EXO5, EXOC1, EXOC1L, EXOC2, EXOC3, EXOC3L1, EXOC3L4, EXOC4, EXOC5, EXOC6, EXOC6B, EXOC7, EXOC8, EXOG, EXOSC1, EXOSC10, EXOSC2, EXOSC3, EXOSC4, EXOSC5,
EXOSC6, EXOSC7, EXOSC8, EXOSC9, EXPH5, EXT1, EXT2, EXTL1, EXTL2, EXTL3, EXTL3-AS1, EYA1, EYA2, EYA3, EYA4, EZH1, EZH2, EZR, EZR-AS1, F10, F11-AS1, F11R, F12, F13A1, F2RL1,
F2RL2, F2RL3, F3, F8, FA2H, FAABTP, FAAH, FAAP100, FAAP20, FAAP24, FABP3, FABP5P3, FABP5P5, FABP6, FADD, FADS1, FADS2, FADS3, FAF1, FAF2, FAH, FAHD1, FAHD2A, FAHD2B, FAIM,
FAIM2, FALEC, FAM107A, FAM107B, FAM110A, FAM110B, FAM111A, FAM111A-DT, FAM111B, FAM114A1, FAM114A2, FAM117A, FAM117B, FAM120A, FAM120AOS, FAM120B, FAM120C, FAM124A, FAM131A, FAM131B, FAM131C, FAM131C2P, FAM133A, FAM133B, FAM133GP,
FAM135A, FAM135A-AS1, FAM135B, FAM13A, FAM13B, FAM13C, FAM149A, FAM149B1, FAM149DP, FAM151B, FAM151B-DT, FAM156A, FAM157A, FAM161A, FAM161B, FAM162A, FAM162B, FAM163B, FAM167A, FAM167A-AS1, FAM167B, FAM168A, FAM168B, FAM169A, FAM169BP,
FAM170B, FAM171A1, FAM171A2, FAM171B, FAM174A, FAM174A-DT, FAM174B, FAM174C, FAM177B, FAM178B, FAM181B, FAM184A, FAM184B, FAM185A, FAM186A, FAM187A, FAM193A, FAM193B, FAM199X, FAM204A, FAM20A, FAM20B, FAM20C, FAM216A, FAM217B,
FAM218A, FAM219A, FAM219B, FAM21EP, FAM220A, FAM221A, FAM222A, FAM222A-AS1, FAM222B, FAM225A, FAM225B, FAM227A, FAM227B, FAM228A, FAM228B, FAM229A, FAM229B, FAM234A, FAM234B, FAM237B, FAM240A, FAM240B, FAM240C, FAM241A, FAM241B,
FAM24B, FAM25A, FAM25BP, FAM25G, FAM32A, FAM3A, FAM3B, FAM3C, FAM43A, FAM47E, FAM47E-STBD1, FAM50A, FAM50B, FAM53A, FAM53B, FAM53B-AS1, FAM66B, FAM66C, FAM76A, FAM76B, FAM78B, FAM81A, FAM81B, FAM86B3P, FAM86C1P,
FAM86C2P, FAM86DP, FAM86EP, FAM86GP, FAM86HP, FAM86JP, FAM86KP, FAM87A, FAM87B, FAM88B, FAM89A, FAM89B, FAM8A1, FAM90A1, FAM90A10P, FAM91A1, FAM9B, FAN1, FANCA, FANCB, FANCD2, FANCD2OS, FANCE, FANCG, FANCI,
FANCL, FANCM, FANK1, FANK1-AS1, FAR1, FAR2, FAR2-AS1, FARP1, FARP2, FARS2, FARS2-AS2, FARSA, FARSB, FAS, FASN, FASTK, FASTKD1, FASTKD2, FASTKD3, FASTKD4, FASTKD5, FAT1, FAT3, FAT4, FAU,
FAUP4, FAXDC2, FBF1, FBH1, FBL, FBLIM1, FBLN1, FBLN2, FBLN5, FBLN7, FBN1, FBN1-DT, FBN2, FBN3, FBP1, FBP2, FBP2P1, FBRS, FBRSL1, FBXL12, FBXL13, FBXL14, FBXL15, FBXL16, FBXL17,
FBXL18, FBXL19, FBXL19-AS1, FBXL2, FBXL20, FBXL22, FBXL3, FBXL4, FBXL5, FBXL6, FBXL7, FBXL8, FBXL9P, FBXO10, FBXO11, FBXO15, FBXO16, FBXO17, FBXO2, FBXO21, FBXO22, FBXO24, FBXO25, FBXO27, FBXO28,
FBXO3, FBXO30, FBXO31, FBXO32, FBXO33, FBXO34, FBXO34-AS1, FBXO36, FBXO38, FBXO39, FBXO4, FBXO40, FBXO41, FBXO42, FBXO43, FBXO45, FBXO46, FBXO48, FBXO5, FBXO6, FBXO7, FBXO8, FBXO9, FBXW10B, FBXW11,
FBXW2, FBXW4, FBXW5, FBXW7, FBXW8, FBXW9, FCAMR, FCER1G, FCER2, FCF1, FCGR2A, FCGRT, FCHO1, FCHO2, FCHSD1, FCHSD2, FCMR, FCRL4, FCRL6, FCRLA, FCRLB, FCSK, FDFT1, FDPS, FDX2,
FDXACB1, FDXR, FECH, FEM1A, FEM1AP2, FEM1AP3, FEM1B, FEM1C, FEN1, FENDRR, FER, FER1L4, FER1L6-AS1, FERMT1, FERMT2, FERMT3, FERRY3, FES, FEZ2, FFAR4, FGD1, FGD3, FGD4, FGD5-AS1, FGD6,
FGF1, FGF10, FGF11, FGF13, FGF14, FGF14-AS2, FGF14-IT1, FGF18, FGF19, FGF20, FGF21, FGF22, FGF23, FGF5, FGF6, FGF7, FGF8, FGF9, FGFBP3-AS1, FGFR1, FGFR1OP2, FGFR2, FGFR3, FGFR3P4, FGFR3P6,
FGFR4, FGFRL1, FGGY, FGL2, FGR, FH, FHAD1, FHIP1A, FHIP1A-DT, FHIP1B, FHIP2A, FHIP2B, FHIT, FHL1, FHL1P1, FHL2, FHL3, FHOD1, FHOD3, FIBCD1, FIBIN, FIBP, FICD, FIG4, FIGN,
FIGNL1, FILIP1, FILIP1L, FIP1L1, FIRRE, FIRRM, FIS1, FITM1, FITM2, FIZ1, FJX1, FKBP10, FKBP11, FKBP14, FKBP15, FKBP1A, FKBP1B, FKBP2, FKBP3, FKBP4, FKBP5, FKBP7, FKBP8, FKBP9, FKBP9P1,
FKBPL, FKRP, FKTN, FKTN-AS1, FLAD1, FLCN, FLG-AS1, FLI1, FLII, FLJ13224, FLJ16779, FLJ30679, FLJ33534, FLJ38576, FLJ42393, FLJ46284, FLNA, FLNB, FLNB-AS1, FLNC, FLNC-AS1, FLOT1, FLOT2, FLRT1, FLRT2,
FLRT2-AS1, FLRT3, FLT3, FLT3LG, FLT4, FLVCR1, FLVCR1-DT, FLVCR2, FLYWCH1, FLYWCH1-AS1, FLYWCH2, FMC1, FMC1-LUC7L2, FMN1, FMN2, FMNL1, FMNL1-AS1, FMNL2, FMNL3, FMO1, FMO4, FMO5, FMO9P, FMOD, FMR1,
FMR1-AS1, FN1, FN3K, FNBP1, FNBP1L, FNBP4, FNDC1, FNDC1-AS1, FNDC11, FNDC3A, FNDC3B, FNDC5, FNIP1, FNIP2, FNTA, FNTB, FO393415.3, FO704657.1, FOCAD, FOCAD-AS1, FOLR1, FOLR3P1, FOS, FOSB, FOSL1,
FOSL2, FOSL2-AS1, FOXA1, FOXA3, FOXB1, FOXB2, FOXC2, FOXD1, FOXD3, FOXD3-AS1, FOXF1, FOXF2, FOXI3, FOXJ1, FOXJ2, FOXJ3, FOXK1, FOXK2, FOXL1, FOXL2, FOXL2NB, FOXM1, FOXN2, FOXN3, FOXN3-AS1,
FOXN3-AS2, FOXO1, FOXO1B, FOXO3, FOXO4, FOXP1, FOXP2, FOXP4, FOXP4-AS1, FOXQ1, FOXRED1, FOXRED2, FOXS1, FP325332.1, FP565171.1, FPGS, FPGT, FPGT-TNNI3K, FPR1, FPR2, FRA10AC1, FRAS1, FRAT1, FRAT2, FREM1,
FREM2, FREY1, FRG1, FRG1-DT, FRG1BP, FRG1CP, FRG1HP, FRG2C, FRK, FRMD3, FRMD3-AS1, FRMD4A, FRMD4B, FRMD5, FRMD6, FRMD6-AS1, FRMD8, FRMPD1, FRMPD2, FRMPD4, FRRS1, FRS2, FRS3, FRY, FRYL,
FRZB, FSAF1, FSBP, FSCN1, FSCN2, FSD1, FSD1L, FSD2, FSIP1, FSIP2, FST, FSTL1, FSTL3, FSTL4, FSTL5, FTCDNL1, FTH1, FTL, FTO, FTSJ1, FTSJ3, FTX, FUBP1, FUBP3, FUCA1,
FUCA2, FUNDC1, FUNDC2, FUOM, FURIN, FUS, FUT1, FUT3, FUT4, FUT6, FUT8, FUZ, FXN, FXR1, FXR2, FXYD1, FXYD2, FXYD5, FXYD6, FXYD6-AS1, FXYD6-FXYD2, FXYD7, FYCO1, FYN, FYRD1,
FYTTD1, FZD1, FZD10, FZD10-AS1, FZD2, FZD3, FZD4, FZD4-DT, FZD5, FZD6, FZD7, FZD8, FZR1, G0S2, G2E3, G2E3-AS1, G3BP1, G3BP2, G6PC3, G6PD, GAA, GAB1, GAB2, GABARAP, GABARAPL1,
GABARAPL2, GABBR1, GABBR2, GABPA, GABPB1, GABPB2, GABRA2, GABRA4, GABRA5, GABRB1, GABRD, GABRE, GABRP, GABRQ, GABRR1, GACAT3, GAD1, GADD45A, GADD45B, GADD45G, GADD45GIP1, GADL1, GAK, GAL, GAL3ST1,
GAL3ST3, GAL3ST4, GALC, GALE, GALK1, GALK2, GALM, GALNS, GALNT1, GALNT10, GALNT11, GALNT12, GALNT13, GALNT14, GALNT15, GALNT16, GALNT17, GALNT18, GALNT18-AS1, GALNT2, GALNT3, GALNT4, GALNT6, GALNT7, GALNT7-DT,
GALNT9, GALNTL6, GALR1, GALR3, GALT, GAMT, GAN, GANAB, GANC, GAP43, GAPDH, GAPDHP22, GAPDHP51, GAPLINC, GAPVD1, GAR1, GAR1-DT, GAREM1, GAREM2, GARIN2, GARIN5A, GARNL3, GARRE1, GARS1, GART,
GAS1, GAS1RR, GAS2, GAS2L1, GAS2L3, GAS5, GAS6, GAS6-DT, GAS7, GASK1B, GASK1B-AS1, GATA2, GATA3, GATA3-AS1, GATA6, GATA6-AS1, GATAD1, GATAD2A, GATAD2B, GATB, GATC, GATD1, GATD1-DT, GATM, GBA1,
GBA1LP, GBA2, GBE1, GBF1, GBGT1, GBP1, GBP2, GBP3, GBP5, GBX1, GBX2, GBX2-AS1, GCA, GCAT, GCAWKR, GCC1, GCC2, GCC2-AS1, GCDH, GCFC2, GCGR, GCH1, GCHFR, GCK, GCLC,
GCLM, GCN1, GCNT1, GCNT2, GCNT4, GCOM1, GCSAML, GCSH, GDA, GDAP1, GDAP1L1, GDAP2, GDE1, GDF1, GDF10, GDF11, GDF15, GDF5, GDF6, GDF9, GDI1, GDI2, GDNF, GDPD1, GDPD2,
GDPD4, GDPD5, GDPGP1, GEM, GEMIN2, GEMIN4, GEMIN5, GEMIN6, GEMIN7, GEMIN8, GEN1, GET1, GET3, GET4, GFAP, GFI1, GFI1B, GFM1, GFM2, GFOD1, GFOD2, GFOD3P, GFPT1, GFPT2, GFRA1,
GFRA2, GFRA3, GFUS, GGA1, GGA2, GGA3, GGACT, GGCT, GGCTP1, GGCX, GGH, GGN, GGNBP2, GGPS1, GGT1, GGT5, GGT7, GGTA1, GH1, GHDC, GHET1, GHITM, GHR, GHRHR, GHRL,
GHSR, GID4, GID8, GIGYF2, GIHCG, GIN1, GINM1, GINS1, GINS2, GINS3, GINS4, GIPC1, GIPC2, GIPC3, GIPR, GIT1, GIT2, GJA3, GJB2, GJB3, GJB6, GJC1, GJC3, GJD2, GJD2-DT,
GJD4-AS1, GK, GK5, GKAP1, GLA, GLB1, GLB1L, GLCCI1, GLCE, GLDC, GLDN, GLE1, GLG1, GLI1, GLI2, GLI3, GLI4, GLIDR, GLIPR1, GLIPR1L1, GLIPR1L2, GLIPR2, GLIS1, GLIS2, GLIS2-AS1,
GLIS3, GLMN, GLMP, GLO1, GLOD4, GLRA1, GLRA3, GLRB, GLRX, GLRX2, GLRX3, GLRX5, GLS, GLT8D1, GLT8D2, GLTC1, GLTP, GLUD1, GLUD1P2, GLUD1P3, GLUL, GLYATL1, GLYATL1-AS1, GLYCTK, GLYR1,
GM2A, GMCL1, GMDS, GMDS-DT, GMEB1, GMEB2, GMFB, GMFG, GMIP, GMNC, GMNN, GMPPA, GMPPB, GMPR, GMPR2, GMPS, GNA11, GNA12, GNA13, GNA14, GNA14-AS1, GNA15-DT, GNAI1, GNAI2, GNAI3,
GNAL, GNAO1, GNAO1-DT, GNAQ, GNAS, GNAS-AS1, GNAT2, GNAT3, GNAZ, GNB1, GNB1-DT, GNB1L, GNB2, GNB3, GNB4, GNB5, GNE, GNG10, GNG11, GNG12, GNG12-AS1, GNG2, GNG4, GNG5, GNG7,
GNG8, GNGT2, GNL1, GNL2, GNL2P1, GNL3, GNL3L, GNLY, GNMT, GNPAT, GNPDA1, GNPDA2, GNPNAT1, GNPTAB, GNPTG, GNRH2, GNRHR2, GNS, GOLGA1, GOLGA2, GOLGA2P5, GOLGA3, GOLGA4, GOLGA4-AS1, GOLGA5,
GOLGA7, GOLGA7B, GOLGA7B-DT, GOLGA8A, GOLGA8B, GOLGA8R, GOLGB1, GOLIM4, GOLM1, GOLM2, GOLPH3, GOLPH3L, GOLT1A, GOLT1B, GON4L, GON7, GOPC, GORAB, GORAB-AS1, GORASP1, GORASP2, GOSR1, GOSR2, GOT1, GOT1-DT,
GOT2, GOT2P1, GPA33, GPAA1, GPALPP1, GPAM, GPANK1, GPAT3, GPAT4, GPATCH1, GPATCH11, GPATCH2, GPATCH2L, GPATCH3, GPATCH4, GPATCH8, GPBAR1, GPBP1, GPBP1L1, GPC1, GPC1-AS1, GPC2, GPC4, GPC5, GPCPD1,
GPD1, GPD1L, GPD2, GPER1, GPHA2, GPHN, GPHRA, GPHRB, GPI, GPKOW, GPLD1, GPM6A, GPN1, GPN2, GPN3, GPNMB, GPR101, GPR107, GPR108, GPR137, GPR137C, GPR143, GPR146, GPR151, GPR153,
GPR155, GPR156, GPR157, GPR158, GPR160, GPR161, GPR162, GPR17, GPR173, GPR176, GPR176-DT, GPR180, GPR183, GPR19, GPR199P, GPR20, GPR21, GPR26, GPR3, GPR35, GPR37, GPR37L1, GPR39, GPR4, GPR55,
GPR6, GPR62, GPR63, GPR68, GPR78, GPR83, GPR85, GPRACR, GPRC5A, GPRC5B, GPRC5C, GPRC5D-AS1, GPRIN1, GPRIN3, GPS1, GPS2, GPS2P2, GPSM1, GPSM2, GPSM3, GPT, GPT2, GPX1, GPX3, GPX4,
GPX7, GPX8, GRAMD1A, GRAMD1B, GRAMD1C, GRAMD2A, GRAMD2B, GRAMD4, GRAP2, GRB10, GRB2, GREB1, GREB1L, GREB1L-DT, GREM1, GREM1-AS1, GREM2, GREP1, GRHL1, GRHL2, GRHL3, GRHPR, GRIA2, GRIA4, GRID1,
GRID1-AS2, GRIFIN, GRIK1-AS3, GRIK4, GRIK5, GRIN1, GRIN2A, GRIN2B, GRIN2C, GRIN2D, GRIN3A, GRIN3B, GRINA, GRIP1, GRIP2, GRIPAP1, GRK1, GRK2, GRK3, GRK3-AS1, GRK4, GRK5, GRK5-AS1, GRK6, GRM2,
GRM3, GRM4, GRM7, GRM7-AS3, GRM8, GRN, GRPEL1, GRPEL2, GRSF1, GRTP1, GRWD1, GS1-24F4.2, GSAP, GSDMA, GSDMB, GSDMC, GSDMD, GSDME, GSE1, GSE1-AS1, GSEC, GSG1, GSG1L, GSK3A, GSK3B,
GSK3B-DT, GSKIP, GSN, GSN-AS1, GSPT1, GSPT2, GSR, GSS, GSTA4, GSTA5, GSTCD, GSTK1, GSTM1, GSTM2, GSTM3, GSTM4, GSTO1, GSTO2, GSTP1, GSTZ1, GSX1, GSX2, GTF2A1, GTF2A1-AS1, GTF2A1L,
GTF2A2, GTF2B, GTF2E1, GTF2E2, GTF2F1, GTF2F2, GTF2F2P2, GTF2H1, GTF2H2C, GTF2H3, GTF2H4, GTF2H5, GTF2I, GTF2IP1, GTF2IP12, GTF2IP4, GTF2IRD1, GTF2IRD1P1, GTF2IRD2B, GTF3A, GTF3C1, GTF3C2, GTF3C2-AS2, GTF3C3, GTF3C4,
GTF3C5, GTF3C6, GTF3C6P3, GTPBP1, GTPBP2, GTPBP3, GTPBP4, GTPBP6, GTPBP8, GTSE1, GTSE1-DT, GTSF1L, GUCD1, GUCY1A1, GUCY1A2, GUCY1B1, GUCY2D, GUCY2GP, GUF1, GUK1, GULP1, GUSB, GUSBP1, GUSBP11, GUSBP2,
GVQW3, GXYLT1, GXYLT2, GYG1, GYPC, GYS1, GZF1, H1-0, H1-1, H1-10, H1-2, H1-4, H1-5, H1-8, H1-9P, H2AC1, H2AC10P, H2AC11, H2AC13, H2AC14, H2AC15, H2AC16, H2AC17, H2AC20, H2AC21,
H2AC25, H2AC4, H2AC6, H2AC7, H2AC8, H2ACP1, H2AJ, H2AX, H2AZ1, H2AZ2, H2AZ2-DT, H2BC10, H2BC11, H2BC12, H2BC13, H2BC14, H2BC15, H2BC16P, H2BC17, H2BC18, H2BC20P, H2BC21, H2BC26, H2BC27P, H2BC3,
H2BC4, H2BC5, H2BC6, H2BC7, H2BC8, H2BC9, H3-3A, H3-3B, H3C1, H3C10, H3C11, H3C12, H3C13, H3C4, H3C5P, H3C6, H3C7, H3C8, H3C9P, H3P29, H3P3, H3P41, H3P43, H3P7, H3P9,
H4C13, H4C16, H4C2, H4C4, H4C5, H4C8, H4P1, H6PD, HAAO, HABP2, HABP4, HACD1, HACD2, HACD3, HACD4, HACE1, HACL1, HACL2, HADH, HADHA, HADHB, HAGH, HAGHL, HAND2, HAND2-AS1,
HAO2, HAO2-IT1, HAPLN1, HAPLN2, HAPSTR1, HAPSTR2, HARBI1, HARS1, HARS2, HAS1, HAS2, HAS2-AS1, HAS3, HASPIN, HAT1, HAUS1, HAUS2, HAUS3, HAUS4, HAUS5, HAUS5-DT, HAUS6, HAUS7, HAUS8, HAVCR2,
HAX1, HBEGF, HBP1, HBQ1, HBS1L, HCCAT5, HCCS, HCCS-DT, HCFC1, HCFC1-AS1, HCFC1R1, HCFC2, HCFC2P1, HCG15, HCG18, HCG20, HCG25, HCG27, HCG9, HCN1, HCN2, HCN3, HCP5, HCRTR1, HCST,
HDAC1, HDAC10, HDAC11, HDAC11-AS1, HDAC2, HDAC3, HDAC4, HDAC4-AS1, HDAC5, HDAC6, HDAC7, HDAC8, HDAC9, HDC, HDDC2, HDDC3, HDGF, HDGFL1, HDGFL2, HDGFL3, HDHD2, HDHD3, HDHD5, HDHD5-AS1, HDIP1,
HDLBP, HDX, HEATR1, HEATR3, HEATR4, HEATR5A, HEATR5A-DT, HEATR5B, HEATR6, HEBP1, HEBP2, HECA, HECTD1, HECTD2, HECTD3, HECTD4, HECW1, HECW2, HECW2-AS1, HEG1, HEIH, HELB, HELLS, HELQ, HELZ,
HELZ2, HEMK1, HEMK2, HENMT1, HEPACAM2, HEPHL1, HERC1, HERC2, HERC3, HERC4, HERC5, HERC6, HERPUD1, HERPUD2, HERPUD2-AS1, HES1, HES2, HES4, HES6, HES7, HESX1, HEXA, HEXA-AS1, HEXB, HEXD,
HEXIM1, HEXIM2, HEXIM2-AS2, HEY1, HEY2, HEY2-AS1, HEYL, HFM1, HGD, HGF, HGFAC, HGH1, HGS, HGSNAT, HHAT, HHATL, HHEX, HHIP, HHIPL2, HIBADH, HIBCH, HIC1, HIC2, HID1, HIF1A,
HIF1A-AS3, HIF1AN, HIF3A, HIGD1A, HIGD1B, HIGD2A, HIGD2B, HIKESHI, HIKESHIP3, HILPDA, HILPDA-AS1, HINFP, HINT1, HINT2, HINT3, HIP1, HIP1R, HIPK1, HIPK1-AS1, HIPK3, HIRA, HIRIP3, HIST1H3B, HIST1H3C, HIVEP1,
HIVEP2, HIVEP3, HJURP, HJV, HK1, HK2, HK2-DT, HK3, HLA-A, HLA-C, HLA-DMA, HLA-DMB, HLA-DOA, HLA-DQB2, HLA-E, HLA-F, HLA-F-AS1, HLA-L, HLCS, HLCS-AS1, HLF, HLTF, HLX, HLX-AS1, HM13,
HM13-AS1, HM13-IT1, HMBOX1, HMBS, HMCES, HMCN1, HMCN2, HMG20A, HMG20B, HMGA1, HMGA2, HMGA2-AS1, HMGB1, HMGB1P13, HMGB1P19, HMGB1P23, HMGB1P44, HMGB2, HMGB3, HMGB3P22, HMGB4, HMGCL, HMGCLL1, HMGCR, HMGCS1,
HMGCS2, HMGN1, HMGN1P13, HMGN2, HMGN3, HMGN3-AS1, HMGN4, HMGN5, HMGXB3, HMGXB4, HMMR, HMOX1, HMOX2, HMSD, HMX3, HNF1A, HNF4A-AS1, HNF4G, HNRNPA0, HNRNPA1, HNRNPA1P17, HNRNPA1P23, HNRNPA1P57, HNRNPA2B1, HNRNPA3,
HNRNPA3P12, HNRNPA3P16, HNRNPA3P8, HNRNPAB, HNRNPC, HNRNPD, HNRNPDL, HNRNPF, HNRNPH1, HNRNPH2, HNRNPH3, HNRNPK, HNRNPKP3, HNRNPL, HNRNPLL, HNRNPM, HNRNPR, HNRNPU, HNRNPUL1, HNRNPUL2, HNRNPUL2-BSCL2, HOATZ, HOGA1, HOMER1, HOMER2,
HOMER3, HOMEZ, HOOK1, HOOK2, HOOK3, HOPX, HORMAD1, HOTAIR, HOTAIRM1, HOXA-AS3, HOXA1, HOXA10, HOXA11, HOXA11-AS, HOXA13, HOXA2, HOXA3, HOXA4, HOXA5, HOXA6, HOXA7, HOXA9, HOXB-AS1, HOXB-AS3, HOXB13,
HOXB2, HOXB3, HOXB5, HOXB6, HOXB7, HOXB9, HOXC-AS2, HOXC10, HOXC11, HOXC13-AS, HOXC4, HOXC5, HOXC6, HOXC9, HOXD1, HOXD10, HOXD3, HOXD8, HOXD9, HP1BP3, HPCA, HPCAL1, HPCAL4, HPD, HPDL,
HPF1, HPGD, HPN, HPRT1, HPS1, HPS3, HPS4, HPS5, HPS6, HPSE, HR, HRAS, HRAT17, HRC, HRCT1, HRGP2, HRH1, HRH2, HRH3, HRK, HROB, HS1BP3, HS1BP3-IT1, HS2ST1, HS3ST1,
HS3ST2, HS3ST3A1, HS3ST3B1, HS3ST4, HS3ST5, HS6ST1, HS6ST2, HS6ST3, HSBP1, HSBP1L1, HSCB, HSD11B1-AS1, HSD11B1L, HSD11B2, HSD17B1-AS1, HSD17B10, HSD17B11, HSD17B12, HSD17B14, HSD17B4, HSD17B6, HSD17B7, HSD17B7P2, HSD17B8, HSD3B7,
HSD3BP2, HSD52, HSDL1, HSDL2, HSF1, HSF2, HSF2BP, HSF4, HSP90AA1, HSP90AB1, HSP90B1, HSPA12A, HSPA12B, HSPA13, HSPA14, HSPA1A, HSPA1B, HSPA1L, HSPA2, HSPA2-AS1, HSPA4, HSPA4L, HSPA5, HSPA5-DT, HSPA6,
HSPA8, HSPA9, HSPB1, HSPB2, HSPB2-C11orf52, HSPB3, HSPB6, HSPB7, HSPB8, HSPBAP1, HSPBP1, HSPD1, HSPE1, HSPE1-MOB4, HSPG2, HSPH1, HTATIP2, HTATSF1, HTD2, HTR1A, HTR1B, HTR2B, HTR3A, HTR3E, HTR4,
HTR5A, HTR7, HTR7P1, HTRA1, HTRA2, HTT, HTT-AS, HUNK, HUS1, HUWE1, HVCN1, HYAL2, HYAL3, HYCC1, HYCC2, HYDIN, HYI, HYI-AS1, HYKK, HYLS1, HYMAI, HYOU1, HYPK, IAH1, IARS1,
IARS2P1, IBA57, IBA57-DT, IBTK, ICA1, ICA1L, ICAM1, ICAM3, ICAM5, ICE1, ICE2, ICMT, ICMT-DT, ID1, ID2, ID2-AS1, ID3, ID4, IDE, IDH1, IDH1-AS1, IDH2, IDH3A, IDH3B, IDH3G,
IDI1, IDI2-AS1, IDNK, IDS, IDUA, IER2, IER3, IER3IP1, IER5, IER5L, IFFO1, IFFO2, IFI16, IFI27, IFI27L1, IFI27L2, IFI30, IFI35, IFI44L, IFI6, IFIH1, IFIT1, IFIT2, IFIT3, IFITM1,
IFITM10, IFITM2, IFITM3, IFITM5, IFNAR1, IFNAR2, IFNG-AS1, IFNGR1, IFNGR2, IFNL1, IFNLR1, IFRD1, IFRD2, IFT122, IFT140, IFT172, IFT20, IFT22, IFT25, IFT27, IFT38, IFT43, IFT46, IFT52, IFT54,
IFT56, IFT57, IFT70A, IFT74, IFT74-AS1, IFT80, IFT81, IFTAP, IGBP1, IGDCC4, IGF1, IGF1R, IGF2, IGF2-AS, IGF2BP1, IGF2BP2, IGF2BP2-AS1, IGF2BP3, IGF2R, IGFALS, IGFBP2, IGFBP3, IGFBP5, IGFBP6, IGFBP7,
IGFBP7-AS1, IGFBPL1, IGFL2, IGFL4, IGFLR1, IGFN1, IGHMBP2, IGHV1-3, IGHV3-30-2, IGHV7-27, IGHV7-81, IGHVII-60-1, IGKC, IGKV1D-8, IGKV2D-40, IGKV6D-41, IGLC4, IGLJ4, IGLJ5, IGLJCOR18, IGLL1, IGLV1-36, IGLV1-40, IGLV1-41, IGLV1-44,
IGLV1-47, IGLV1-51, IGLV11-55, IGLV2-18, IGLV2-33, IGLV3-21, IGLV3-32, IGLV3-9, IGLV4-69, IGLV5-45, IGLV5-48, IGLV6-57, IGLV7-43, IGLV7-46, IGLVI-42, IGLVV-66, IGLVVII-41-1, IGSF11, IGSF21, IGSF22, IGSF23, IGSF3, IGSF6, IGSF8, IGSF9,
IGSF9B, IHO1, IK, IKBIP, IKBKB, IKBKB-DT, IKBKE, IKBKG, IKZF2, IKZF3, IKZF4, IKZF5, IL10, IL10RA, IL10RB, IL11, IL11RA, IL12A, IL12A-AS1, IL12B, IL12RB1, IL12RB2, IL13, IL13RA1, IL15,
IL15RA, IL16, IL17B, IL17D, IL17RA, IL17RB, IL17RC, IL17RD, IL17REL, IL18, IL18BP, IL18R1, IL1R1, IL1R1-AS1, IL1RAP, IL20RA, IL20RB, IL21R, IL22, IL22RA1, IL23A, IL2RB, IL31, IL31RA, IL32,
IL34, IL36G, IL38, IL4, IL4I1, IL4R, IL5, IL5RA, IL6, IL6R, IL6R-AS1, IL6RP1, IL6ST, IL6ST-DT, IL7, IL7R, IL9RP4, IL9RP5, ILDR2, ILF2, ILF3, ILF3-DT, ILK, ILKAP, ILRUN,
ILRUN-AS1, IMMP1L, IMMP2L, IMMT, IMP3, IMP3P2, IMP4, IMPA1, IMPA2, IMPACT, IMPDH1, IMPDH2, IMPG1, INAFM1, INAVA, INCA1, INCENP, INF2, ING1, ING2, ING2-DT, ING3, ING4, ING5, INGX,
INHA, INHBA, INHBA-AS1, INHBB, INHBE, INIP, INKA1, INKA2, INKA2-AS1, INMT, INMT-MINDY4, INO80, INO80B, INO80B-WBP1, INO80C, INO80D, INO80E, INPP1, INPP4A, INPP4B, INPP5A, INPP5B, INPP5D, INPP5E, INPP5F,
INPP5J, INPP5K, INPPL1, INSC, INSIG1, INSIG1-DT, INSIG2, INSL6, INSM1, INSM2, INSR, INSRR, INSYN1, INSYN2A, INTS1, INTS10, INTS11, INTS12, INTS13, INTS14, INTS15, INTS2, INTS3, INTS4, INTS5,
INTS6, INTS6-AS1, INTS6L, INTS6L-AS1, INTS7, INTS8, INTS9, INTU, INVS, IP6K1, IP6K2, IP6K3, IPCEF1, IPMK, IPO11, IPO13, IPO4, IPO5, IPO7, IPO8, IPO9, IPO9-AS1, IPPK, IQANK1, IQCB1
